Organism: Homo sapiens
Source: miEAA, NPInter precursor

microRNAs (2):
hsa-mir-1301 hsa-mir-26a-1

microRNA set: SPTBN1
